CD160 (Homo sapiens): relations recorded in curated interaction databases

CD160 interacts with ADAM9 (BioGRID) [PMID 33961781]; ADGRV1 (BioGRID) [PMID 33961781]; AGPAT1 (BioGRID) [PMID 33961781]; AGTRAP (IntAct/BioGRID) [PMID 25416956]; ARL15 (BioGRID) [PMID 33961781]; ATF6 (BioGRID) [PMID 33961781]; C1QL1 (BioGRID) [PMID 33961781]; CACNA2D1 (BioGRID) [PMID 33961781]; CACNA2D2 (BioGRID) [PMID 33961781]; CELSR1 (BioGRID) [PMID 33961781]; CELSR2 (BioGRID) [PMID 33961781]; CELSR3 (BioGRID) [PMID 33961781]; CLSTN1 (BioGRID) [PMID 33961781]; CMTM5 (IntAct/BioGRID) [PMID 32296183]; CMTM6 (IntAct/BioGRID) [PMID 32296183]; CNNM3 (BioGRID) [PMID 33961781]; CNTNAP3 (BioGRID) [PMID 33961781]; COCH (BioGRID) [PMID 33961781]; DHFR2 (BioGRID) [PMID 33961781]; FAT1 (BioGRID) [PMID 33961781]; FAT3 (BioGRID) [PMID 33961781]; FAT4 (BioGRID) [PMID 33961781]; ITGA2 (BioGRID) [PMID 33961781]; ITGA3 (BioGRID) [PMID 33961781]; ITGA6 (BioGRID) [PMID 33961781].
CD160 interacts with ITGA8 (BioGRID) [PMID 33961781]; ITGAV (BioGRID) [PMID 33961781]; LOXL1 (BioGRID) [PMID 33961781]; MAL2 (IntAct/BioGRID) [PMID 32296183]; MDM4 (IntAct/BioGRID) [PMID 25416956, 32296183]; NPC2 (BioGRID) [PMID 33961781]; NPTX1 (BioGRID) [PMID 33961781]; OAF (BioGRID) [PMID 33961781]; PCDH1 (BioGRID) [PMID 33961781]; PCSK5 (BioGRID) [PMID 33961781]; PLXNB2 (BioGRID) [PMID 33961781]; POGLUT1 (BioGRID) [PMID 33961781]; PTGFRN (BioGRID) [PMID 33961781]; PTPRK (BioGRID) [PMID 33961781]; SGCB (BioGRID) [PMID 33961781]; SYP (IntAct/BioGRID) [PMID 32296183]; TCTN1 (BioGRID) [PMID 33961781]; TGFBR3 (BioGRID) [PMID 33961781]; THRA (IntAct/BioGRID) [PMID 32296183]; TNFRSF14 (IntAct/BioGRID) [PMID 21982860]; TTC17 (BioGRID) [PMID 33961781]; TUBB3 (BioGRID) [PMID 33961781].